Gene set: premature bone ossification
Species: Mus musculus (genes given as human orthologs)
Database: Harmonizome dataset MPO Gene-Phenotype Associations
Description: early onset of the formation of bone (Mammalian Phenotype Ontology, MP_0003416)
Link: http://www.informatics.jax.org/searches/Phat.cgi?id=MP:0003416
Set type: phenotype
Association: gene-phenotype associations from phenotyping studies of knockout mice
Measurement: association by various assays depending on phenotype

Genes (21):
AXIN2, CAV1, CNN1, DUSP6, ERF, FGFR1, FGFR2, FGFR3, FREM1, GLI3, HDAC4, IGF2R, LTBP3, NSDHL, PRDM16, PTHLH, TGFBR1, THBS3, THRB, TWIST1, XYLT1
